Gene set: GTF3C2 K562 hg19
Species: Homo sapiens
Database: Enrichr library ENCODE TF ChIP-seq 2015
Set type: target genes near binding peaks of a transcription factor in ChIP experiments
Resource: http://genome.ucsc.edu/ENCODE/downloads.html

Genes (773):
ABCA2 ABCB8 ABHD3 ABRAXAS1 ABRAXAS2 ABT1 ACAD10 ACADM ACOT8 ACTL6A ACTR1B ACTRT3 ADAMTSL5 ADAT2 ADAT3 ADH5 ADRM1 ADSL AFDN AFDN-DT AFMID AGBL5 AGK AGTRAP AIFM3
ALAD ALDH16A1 ALG5 ALOXE3 ANAPC16 ANG ANKRD12 ANO8 AP2A2 AP3B1 AP3M2 AP3S2 AP4M1 APBA3 ARFGEF2 ARHGEF12 ARID3A ARMC7 ARNT ARRDC2 ARSK ASB16-AS1 ASCC1 ATF1 ATF6B
ATG3 ATP5IF1 ATP5MF ATP5MF-PTCD1 ATP6V0E2 ATP6V1E1 AURKAIP1 B3GNT1 BBLN BCAS4 BFAR BLTP2 BORCS7 BORCS7-ASMT BRAP BRAT1 BTG2 BUD23 C11ORF48 C17orf75 C19orf25 C19orf44 C22orf46P C2orf42 C4orf46
C8G C8orf76 C9orf40 CABLES2 CACNA2D4 CALR3 CAND2 CARD11 CATSPERD CATSPERZ CBX1 CCDC107 CCDC117 CCDC126 CCDC14 CCDC180 CCDC43 CCDC57 CCDC78 CCNE1 CCNT1 CCT4 CDC42 CDC50A CDC73
CDK5 CDT1 CENPH CENPL CENPN CEP164 CEP19 CEP89 CFAP418 CFD CFL1 CGB2 CHD7 CHEK2 CHLSN CHMP6 CIB2 CISD2 CLASP2 CLCC1 CLEC16A CLN6 CLPP CMBL CMC2
CMPK1 CMTM3 CNN1 CNNM3 CNST COG7 COPB2 COPS4 COQ3 COQ5 COQ6 COQ8B COX15 COX20 COX5A CPEB1 CPSF4 CRK CRKL CRLF3 CSE1L CSRNP1 CTC1 CTDSPL2 CTF1
CTH CTPS1 CTR9 CTTN CUTC DAGLB DARS2 DCAKD DCP2 DDA1 DDX17 DENND3 DENND6A DEPDC7 DEXI DGCR8 DHTKD1 DHX15 DIDO1 DIPK1B DMAC2 DMC1 DMXL1 DNAJB6 DNAJC30
DNASE2 DOCK6 DOT1L DPP9 DRAM1 DRC7 DUSP10 DYM DYNC2I1 DYNLL1 DYNLRB1 E4F1 EEF1A1 EEF2 EEF2K EHD2 EIF3L EIF4B EIF5A ELAVL1 ELK3 ELOF1 EMC4 ENSA EP400
EPHB4 ERCC1 ERI2 ESCO1 ETFDH EXOSC8 EZH2 FAABTP FAAP24 FAM161B FAM168B FAM53C FAM78A FANCA FASTKD4 FBXO43 FBXO45 FBXW5 FCGR2A FEM1A FHIP1B FKBPL FLJ30679 FLNB FLVCR1
FLVCR1-DT FMC1 FOSB FRAT2 FUBP1 FYTTD1 GAB1 GABPB2 GADD45B GADD45GIP1 GAL GAMT GAN GANC GART GAS2L3 GCHFR GID8 GINS2 GIPR GLB1 GLYCTK GNG7 GNPTAB GORAB
GPCPD1 GPSM2 GRSF1 GTF2E2 GTF2H5 GTPBP2 GTPBP3 GUSB H2AC17 H2AC25 H2AC4 H2AC6 H2AC8 H2AZ2 H2BC17 H2BC26 H2BC4 H2BC8 H3C2 H4C2 H4C8 HAGHL HAX1 HBS1L HCG11
HDGFL3 HDHD3 HEATR3 HECTD1 HES4 HES7 HEXIM1 HIRA HJV HKDC1 HLA-E HLCS HMGN2 HMGN4 HMOX2 HNRNPLL HPD HPS1 HPS6 HSCB HSD17B11 HSPA6 HSPB1 HSPB7 HYAL2
ICMT ILF2 INTS5 IQCE IRAK4 ISYNA1 ITPKC JADE2 JMJD6 KCNC3 KCTD19 KDM4B KDSR KIAA0513 KIF11 KIF2C KISS1R KLF3 KLHL17 KLHL5 KLHL8 KMT5A KNL1 KTN1 KTN1-AS1
L3MBTL1 LAMTOR4 LAPTM4B LASP1 LCMT1 LDLRAP1 LINC00324 LINC00339 LINC00921 LINC01446 LINC01816 LINC02908 LOC100128191 LOC100129196 LOC100133957 LOC100233209 LOC100270746 LOC100287177 LOC100499484 LOC100505648 LOC100505854 LOC100506804 LOC100506874 LOC100507053 LOC100507173
LOC100507501 LOC100507567 LOC100616530 LOC145216 LOC220729 LOC220906 LOC253039 LOC284801 LOC285375 LOC386758 LOC401431 LOC643770 LOC644714 LOC647323 LOC648691 LOC730227 LOC81691 LONP1 LRRC36 LTA4H LTO1 LUC7L2 MAD2L1BP MADCAM1 MAFK
MAP4 MAPK1 MAPK6 MAPKAPK5 MAPKAPK5-AS1 MBLAC1 MCM4 MCM7 MDM2 MDM4 MED18 MEIOB MELTF METTL21A METTL22 METTL23 METTL26 MFAP1 MICU2 MIGA2 MINDY1 MIPOL1 MIR17 MIR17HG MIR18A
MIR19A MIR19B1 MIR20A MIR3619 MIR3676 MIR3928 MIR4521 MIR4658 MIR4734 MIR632 MIR659 MIR663A MIR760 MIR92A1 MIR92B MLLT1 MLLT6 MOSPD3 MRGBP MRPL39 MRPL40 MRPL54 MRPS27 MTHFSD MTPAP
MUC1 MUS81 MVB12A MXD4 MYH9 MYNN NACC1 NANS NBEAL1 NBEAL2 NCAM2 NCAPH NCLN NCOA5 NCOA7 NDFIP1 NDUFA1 NDUFB9 NDUFS5 NDUFS7 NECTIN2 NEK7 NEMF NICN1 NIPA1
NIPA2 NIPSNAP3B NMNAT3 NMRAL1 NMT1 NOA1 NOC2L NOCT NOL10 NOM1 NPRL3 NR2C2AP NRBP1 NRF1 NSMF NUDT15 NUDT3 NUP42 NUP85 OXSR1 PAM16 PANK3 PAQR9 PARN PAXX
PCBD2 PCCB PCED1B PCNA-AS1 PDCL PDPK1 PER1 PEX3 PEX6 PFAS PFKFB2 PFKFB4 PHETA1 PIDD1 PIGX PIGY PIH1D1 PIM3 PITPNA PKN2 PKN3 PLA2G12A PLBD2 PLEKHG2 PLIN4
PLK4 PLLP PLXDC1 PMM1 PMS2P4 POLG POLM POLR1B POLR2B POLR3E PORCN PPAN PPAN-P2RY11 PPP1R13B PPP1R37 PPP1R3E PPP6R3 PRAME PRC1 PRKDC PRMT1 PRMT5 PRORSD1P PRUNE1 PRXL2C
PSMB2 PSMB3 PSMD5 PSMD9 PTCD1 PTCD2 PTGES3 PUS7L PWP2 R3HDM1 RAB11A RAB11B RAB2A RAB33B RAB35 RAB3GAP2 RABEPK RABGEF1 RAC1 RAD50 RAD51 RANBP1 RAVER2 RBM17 RBM3
RBM4B RCC1 RCOR3 REPS1 RFX1 RHBDF1 RHBDL1 RHEB RHOF RIF1 RIOX1 RMRP RNASE4 RNF113A RNF114 RNF185 RNF187 RNF207 RNU6ATAC RPA1 RPL36 RPL37A RPL39L RPL6 RPRD2
RPS12 RPS14 RPS24 RPS29 RPS6 RPS8 RSBN1L RTF1 RUBCN RWDD2B SACM1L SAMD11 SAP30 SAP30L SAP30L-AS1 SARAF SBNO2 SCAMP4 SCCPDH SCFD1 SCMH1 SDF2L1 SDHAF4 SDHAP1 SDHAP2
SDHAP3 SEC13 SEC61G SEC63 SELENOK SEPTIN7P9 SERAC1 SETD7 SH3PXD2B SHF SKIC3 SLC17A5 SLC25A16 SLC25A20 SLC25A30 SLC25A38 SLC25A44 SLC27A4 SLC29A2 SLC30A6 SLC35A5 SLC38A10 SLC4A2 SMARCC2 SMARCD2
SMCO4 SMIM20 SMNDC1 SMU1 SMYD4 SNAR-B1 SNAR-B2 SNAR-G2 SNHG3 SNHG32 SNHG6 SNORD101 SNORD105 SNORD38A SNORD46 SNORD48 SNORD55 SNU13 SNUPN SNX29 SON SPC24 SPDEF SPEN SPEN-AS1
SPOCD1 SRCIN1 SRD5A3 SRSF9 SS18L2 SSMEM1 ST3GAL2 STAG1 STAG3L4 STMP1 SUPV3L1 SYCP2L TADA1 TAF1C TAF2 TARS2 TATDN1 TBC1D32 TCEA1 TCF3 TENT2 TERC TERF2 TFB2M TGFB1
THEMIS2 THOC2 TIA1 TIMM17A TK1 TLE2 TMC8 TMEM167B TMEM209 TMEM214 TMEM259 TMEM37 TMEM69 TMEM87A TMPO TMPPE TMUB2 TNFRSF10A TNFRSF10A-DT TOP6BL TOR1A TOR1B TPK1 TPM4 TPP2
TRABD TRAM2 TRAPPC14 TRIM58 TRMT1 TRMT2A UBE2D3 UBE2L3 UBE2Q2P1 UBE2V2 UBR5 UIMC1 UNC5B UNC93B1 UQCC3 UQCR11 USP45 USP48 UTP25 UXT VHL VKORC1L1 VPS72 VSTM2L VTRNA1-1
VTRNA1-2 VTRNA1-3 VTRNA2-1 WAC WBP4 WDR43 WDR53 WDR59 WDR76 WDR82 XK XPOT YDJC YIF1B YOD1 ZBED11 ZBTB3 ZBTB35 ZBTB5 ZC3H6 ZC3HAV1 ZDHHC7 ZFAND1 ZFAT ZFHX2
ZKSCAN3 ZMYM4 ZNF184 ZNF207 ZNF3 ZNF346 ZNF500 ZNF582 ZNF589 ZNF638 ZNF70 ZNF746 ZNF764 ZNF775 ZNF815P ZNF839 ZNF93 ZNRF2P1 ZP3 ZRANB3 ZSCAN25 ZSWIM3 ZYG11A
